CLPP
Homo sapiens, Enrichr library BioPlex 2017

Set type: proteins that physically interact with the named protein or belong to its complex
Resource: http://bioplex.hms.harvard.edu/

Genes (18):
- NDUFA10 (NADH:ubiquinone oxidoreductase subunit A10)
- ZNF133 (zinc finger protein 133)
- YBEY (ybeY metalloendoribonuclease)
- MRPS30 (mitochondrial ribosomal protein S30)
- FBXO17 (F-box protein 17)
- SNRNP27 (small nuclear ribonucleoprotein U4/U6.U5 subunit 27)
- ECSIT (ECSIT signaling integrator)
- ARNT2 (aryl hydrocarbon receptor nuclear translocator 2)
- IMPDH1 (inosine monophosphate dehydrogenase 1)
- MTG2 (mitochondrial ribosome associated GTPase 2)
- UQCC1 (ubiquinol-cytochrome c reductase complex assembly factor 1)
- TRIM43 (tripartite motif containing 43)
- BMAL2 (basic helix-loop-helix ARNT like 2)
- FOXRED1 (FAD dependent oxidoreductase domain containing 1)
- USP47 (ubiquitin specific peptidase 47)
- FDPS (farnesyl diphosphate synthase)
- PPA2 (inorganic pyrophosphatase 2)
- MRPL12 (mitochondrial ribosomal protein L12)
